THAP8 (THAP domain containing 8)
Homo sapiens, ChIP-Atlas target genes

Method: ChIP-seq peaks within 1 kb of the transcription start site, averaged over public experiments; at most 1,000 genes are listed

Genes ranked by mean peak score (1000):
ILF3 NPAS4 UBE2Q1 XKR7 IQSEC3 CUTA UVRAG SLC35A5 ATG3 SPNS1 RC3H2 MTRNR2L2 HTR5A CELSR3 MTRNR2L8 RANBP3 GLRA1 CPLX2 RAB37 L1CAM BARHL1 CHGB MAX WDR62 THAP8
CREBRF TM9SF2 PTPRS LNPK EPHA10 NTSR2 LEMD3 RNF139 STX16 BMP2K HES3 SNAP25 RFC1 UBAP2L LTAP1 KLF11 ACAD9 HPCA ABCC6 HMGA1 RSPH3 PTPRN UNC80 MED23 ZNF337
ODC1 ZNF84 MAPK8IP2 SLC7A6OS PRMT7 TIGD1 EIF4E2 RNF130 KATNA1 HDAC2 SLC25A10 AATF HECTD1 OGDHL LOC112694756 LRRC59 CHRM4 CDIP1 H4C12 HEMK2 USP14 FAM227B DTWD1 PMVK IPO4
PMS2 PGRMC2 AIMP2 ANKRD36C PET117 KAT14 LHFPL5 CCDC92B RBM28 FITM2 EPM2A ANKRD36 SAYSD1 HDAC4 NUF2 KDM3A PTP4A2 DNAJC6 E2F6 MRPL40 HIRA NOL7 SLBP KCNK12 CACYBP
NRL DCAF11 PCNA NPTN NOC3L RANBP2 EIF2D DTD2 ZNF23 LAMP1 HBQ1 CWC25 CHGA IKZF3 SCRT1 TMEM106B PRKDC MCM4 RABGGTA H4C11 DVL2 ADISSP TINF2 ABCA3 TCFL5
ARL6IP1 EIF4A3 RRP1B MED31 HSF2BP C17orf100 HES6 EVI5 WTAP SOD2 DHDDS PEX3 LUC7L ADAT2 CMTR2 HEATR5A DCP1A CHRNB2 TUBGCP3 EBAG9 CFDP1 TCAIM PHF3 ENOSF1 BRMS1L
ANAPC11 ALYREF RAD50 SLC61A1 CDK5RAP1 RPL31 GTF3C3 DNAJC11 RMND5A NAPB DDX1 SNRPB2 RAD9A FANCL ZNF219 MTF2 DHRS4L2 GCFC2 CERS6 ZGPAT ARFRP1 SLC12A5 NDUFAF5 ESF1 DPY19L4
VGF POLR2J3 MOB4 RNF149 MMP24 NHLRC1 MRTFB SLC25A21 TMEM230 NBPF1 TBC1D13 SLC35A3 MRS2 WDR36 PUM2 NEURL2 CTSA YTHDF1 WDR35 STMN3 ZNF292 POLE4 MIPOL1 IFT38 USPL1
SAR1B PYGB PSMD3 HMGB1 CPPED1 KNOP1 CPNE4 CEP131 ANK1 AAR2 PIGU AARS2 TMEM242 STT3B CNPY3 C14orf119 ACIN1 ZNG1A THNSL1 REX1BD CIMIP6 ZCCHC7 KANSL3 CPQ CRH
CCT2 SRSF6 SIK2 RABL2B FAM133B CLN3 PRKRA PMS1 PJVK ORMDL1 NAE1 LTV1 CDC73 ZNF451 UBN1 STK4 GLYR1 TRIM44 SCAND1 BMS1 MRPL44 CASC3 AKAP10 THUMPD2 PSMF1
PDRG1 NANP ETNK1 HAPSTR1 TTPAL OPA1 ENO1 FUS XYLB HM13 CUL9 GRM1 VPS16 PCED1A NT5DC1 NOP14 NME1-NME2 NME1 NABP1 GRK4 ZNF783 CD320 C10orf88 PSMD12 NCKIPSD
METTL9 FAM177A1 DHX40 TMEM186 POLR3E PMM2 QTRT1 ZFYVE27 NDUFS7 GATAD2A ZNF473 VRK3 SPAG4 PTDSS1 MTERF3 IRF9 WFDC3 OLA1 DNTTIP1 CNTRL C5 RBKS GTF2H2C CKLF-CMTM1 CKLF
BABAM2 LATS1 CCDC88C XRN2 THOC3 PHF1 PGBD5 NAT10 NAA20 DCP1B CYB5R4 TBC1D19 SLC44A1 PLLP CCDC88A XKR9 SRP68 PLEKHM3 LRP2BP LACTB2 ESYT3 ANKRD37 VRK2 H4C15 H4C14
RNASEH1 GINS1 TM9SF1 HINT3 DYNLT2 SRSF7 GARS1 ERMARD SEC23A KRI1 KIAA1586 FOXJ3 ALKBH2 NOB1 ARFGAP3 TRIP4 TOB1 STK25 PALB2 DCTN5 NSFL1C GMCL1 SNX17 KIAA1958 EIF2B4
HSDL2-AS1 ATP5F1E NPM1 MAT2A GTF2H2C_2 EEA1 VWC2L SCAPER NFU1 SLC35F5 CNPPD1 CD302 EFCAB13 ANKAR GOPC DPY30 SEC24A POLR2C GDI2 TSEN54 TOP3B MRPL38 CASKIN2 BUD13 SPHK1
NPPB CDK5RAP3 MLLT1 GDAP1L1 DTX2 COQ9 CIAPIN1 RPS7 PDE1C NCOA5 IFT70A RBM18 MRRF AIP SOS1 LAMTOR5 CYP20A1 COPS8 BIRC6 TBCD CCDC66 UNC50 SAAL1 PCIF1 COA5
C1QBP POLR1B DUS2 DDX28 BCL7B TMEM18 FASTKD4 SNRPD1 NUP153 MIA2 SACK1D CDCA7 SMIM26 BIRC5 SPATC1L PELI1 COPS7A TTI1 RPRD1B SGF29 EFHD1 SPRYD4 LRRC37A3 FAN1 USP4
TMEM14A B3GAT3 USP37 SRSF2 SCGN MFSD11 CNOT9 ABCB6 SNRPB SF3A2 RAB5IF PLEKHJ1 L3HYPDH JKAMP ZSWIM7 VAPB TTC19 TMA16 DCPS TBCA MMAA G2E3 CCNC PIK3R3 ITPRID2
FRG1 NHEJ1 MTCH2 ERLIN1 ACSL3 DNAJC9 DARS1 C15orf61 SURF6 RGPD8 RGPD5 MANBAL LOC389831 EXOC2 DNPH1 DCAF10 COG7 WASHC4 SDHAF4 RAB4A GADD45A WASHC2C STX18 INTS12 GSTCD
PDP2 CLCN7 ZNF248 DUS1L UGGT2 TOMM5 RIF1 PPARD PARL NOMO2 HEXB EIF2B3 FAM120B DDX41 PGCKA1 ANO10 ACTR5 ABHD5 SULT6B1 DIABLO CEBPZOS TRPC4AP TRAF6 RFC2 RAG1
ERLIN2 CSTF1 AURKA APMAP SRRM3 SCFD1 RTF2 PYURF PIGY SLC71A1 HERC3 AMZ2 ZFP1 XPO5 TASOR POLH CEP295 NCOA3 RMDN2 DDX19B DCLRE1C CCDC138 SESN1 RPIA H4C3
GTF2H3 EIF2B1 DRG2 ANKRD36B ZNF596 THUMPD1 RIOK2 ATRN USP40 SRP54 RAB10 EPOP EIF3C COPS6 ZNF721 SLC3A2 SFT2D3 SDCBP PIGG ROMO1 PCMTD2 NFS1 MAN1A1 FOXN2 FAM228B
CCNJ ATP7B ALG11 UBOX5 TMX4 PTPN4 PDIA3 GCHFR FMNL3 FASTKD5 CBX1 AGPS STX6 SLC25A46 MRPL53 LDHA H1-4 FERMT1 FAAH COMMD2 WDR45B PLD6 PHF20 MSL2 ANKEF1
ZC3H7A TMEM268 TCP1 SNF8 PCK2 MRPL18 KIF2A KDM1A TTLL4 RWDD1 RGPD6 PSMG4 MARCHF7 EDEM2 TSN TENT4A EEF1AKMT1 CRLS1 SLC39A3 MSH2 EIF1 CUL4A PIGF FUT8 CRIPT
CEP68 TTC4 R3HCC1 POLR3B MTCH1 ZC3H6 RPS13 CLK1 TSEN15 TRIM8 TMEM182 SLC67A2 FUCA2 ARL2BP C7orf25 ADGRG6 NAGK LDAH DTWD2 CCDC107 ALG1 TRMT61B SVOP SLC9B1 SDHAF3
RPS21 OPRM1 NCK1 MOGAT1 DDX19A ZFR TSFM TRA2B RBSN PLCB1 MESP2 BRAP ACBD6 ACAD10 GPR158 EIF3CL COPS7B ZNF165 WDR43 TIGD6 SUPT3H SEC13 SCAP NDUFAB1 MCOLN1
KLHL12 HMGXB3 AP1AR ZBTB9 SEC31A PA2G4 QTMAN ABRAXAS1 POMZP3 MKS1 HEXA EPB41L4B UCKL1 PDCL3 ATXN2L SMG1 RPS15A SSNA1 EBPL CCDC137 ASNSD1 ASDURF ANAPC2 PTPDC1 JRKL
ESCO1 EAPP CSE1L CCDC82 ZNF341 TRIM26 TEX14 RAD51C PRMT2 MXD1 ZNG1E TMEM41A STAT3 CHEK1 PEX39 RPP38 MCUR1 HSPE1-MOB4 HSPE1 HSPD1 GFPT1 CRBN PHAF1 ZKSCAN8 TMEM169
SLC25A51 PECR NDUFC2-KCTD14 NDUFC2 LRRC58 HADH FRA10AC1 DHRS4 CFAP43 BLOC1S6 VPS29 SST RAD9B HPS5 GTF2H1 CCN2 LCLAT1 DDX18 C5orf24 SPAG16 NUBP1 AHI1 TOMM22 SLC35B3 PM20D2
MRPS23 ICE2 DCXR C1orf53 USP42 SNX5 PPP6C MGME1 GTF3C6 ZNG1C TPH2 TBC1D15 RPL37A OXSM NGLY1 HPS3 AP3B2 STIP1 PPP1R3C H1-2 TMEM208 RRN3 RNASET2 NRSN2 NUCLEOLIN
FBXL9P H3C3 AKR1A1 ACYP2 TMEM101 SLC25A13 GSTA4 EIF3B CTXN1 ABCA5 SEH1L PKN2 PCID2 H2BC8 H2AC8 AURKAIP1 ASXL1 WDR74 NSG2 LUC7L3 DUS4L-BCAP29 DUS4L CZIB CTSH COG5
C6orf136 RNF146 PSMD14 PDS5A GSTK1 CENPS-CORT CENPS CD274 USP31 SUMF1 SOX12 OSTM1 NXF1 MSH5 GTF2H2 FNIP1 MTHFD1 KCTD2 EIF2S2 DSP CCDC150 ZNG1F ATP5PD NOP58 MFF
ERCC5 CEP126 ZNF621 ZC3H15 MTIF2 MRPS5 MRPS18C KLHL7 HELQ GGH DCTN1 AHCY TXNDC5 PRMT9 PRMT5 MYH7B MTX2 MAGEF1 HBS1L GSS TRIM67 SMIM14 NGDN MTRES1 MPHOSPH10
MCEE FANCA DUSP28 CNN3 ANKMY1 VAC14 TRIP11 TBL3 SUMF2 GMNN CIAO3 CEP83 UTP3 STAT1 DEF6 CHMP4A ATG7 PPP2R3B LRP12 HDGFL2 EPHX2 ZNF286A SCN9A FBXO4 FAM149B1
ECD DNAJA2 DIMT1 TSPAN10 PPM1D NPLOC4 MRPL17 MIEN1 GBE1 EXD2 BRF2 RPL5 PTPN2 PSMD6 POGK NDUFAF6 HSPA9 HDDC2 TTC7A RPL27 POLR3D MTHFD2 MCFD2 MARCHF8 HHIPL1
FAM162A DMTF1 CCDC85C MIX23 XRCC5 TFRC MRPL3 GGACT DDIT4 SARAF KPNB1 GINS3 GID8 DIDO1 CDKN2C ZNF770 ST3GAL3 RLF NPDC1 LMTK2 HOOK1 HNRNPH1 GTF3C4 GEMIN4 DYNC2I1
DHX8 DDX31 FAABTP SNAP47 JMJD4 ZNF644 ZNF624 TMEM179B NDUFA10 MARS2 L2HGDH IMPDH2 FZD5 DMAC2L CBFA2T2 C6orf89 BIRC2 ATP6V1B2 ZNF343 TRDMT1 PSMC5 MAPK14 KPNA5 FTSJ3 FER
SLC36A4 PSMD9 NMRAL1 LONP2 HPD HMOX2 ETFDH EPS8 C4orf46 ABCC11 STK16 SRSF11 SRCAP SLCO4C1 RIOK1 RBM12 PHF10 PGLS PEDS1-UBE2V1 PEDS1 PAFAH1B2 LRRC40 LOC730183 GLB1L FARSB
CPNE1 CCDC126 CAGE1 TUBA1B TNFRSF21 SPOP NSUN5 DIAPH1 DBI CEP135 C2orf76 ZNF410 WDFY1 RBM45 PARK7 MTMR2 TUBG2 TPST1 MRPS15 EXOC6B EDC4 COMMD1 CCT4 AP3S2 MATCAP2
ITGAV IDH3B ERLEC1 DPP9 ASB3 YAE1 WDR70 UCHL5 TRIM37 RPTOR RO60 RNF227 PIP4P1 NELFA MPHOSPH6 METTL5 LIN54 HASPIN CDC16 BOD1L1 ALKBH3 ZNF862 TEFM STEAP1 KCTD18
